Set: ABCA1
Species: Homo sapiens
Database: Harmonizome dataset Pathway Commons Protein-Protein Interactions
Description: ATP-binding cassette, sub-family A (ABC1), member 1. The membrane-associated protein encoded by this gene is a member of the superfamily of ATP-binding cassette (ABC) transporters. ABC proteins transport various molecules across extra- and intracellular membranes. ABC genes are divided into seven distinct subfamilies (ABC1, MDR/TAP, MRP, ALD, OABP, GCN20, White). This protein is a member of the ABC1 subfamily. Members of the ABC1 subfamily comprise the only major ABC subfamily found exclusively in multicellular eukaryotes. With cholesterol as its substrate, this protein functions as a cholesteral efflux pump in the cellular lipid removal pathway. Mutations in this gene have been associated with Tangier's disease and familial high-density lipoprotein deficiency. [provided by RefSeq, Jul 2008] (NCBI Entrez Gene Database, 19)
Link: http://www.ncbi.nlm.nih.gov/gene/19
Set type: interacting protein
Association: protein-protein associations from low-throughput or high-throughput protein-protein interaction data
Measurement: association by data aggregation

Genes (363):
ADNP, TRABD2A, ANLN, CDC42, MCF2L2, UBA52, NR1H2, LGALS7B, KMT2A, PDLIM4, TEX2, SETX, RRP1B, ETV6, CSF1, CLEC11A, MAP3K7, FLNA, CCM2L, TRAK1, PPIP5K2, RPL26L1, LRP1B, ZBTB40, HCFC2,
POLR3A, WDFY3, CKAP4, HOXA10, CPSF2, CDC26, MIDEAS, H3-3A, ITGAL, HSD17B4, RAPGEF6, AGK, CSNK2B, DLG5, ZNF586, ARHGEF11, RPP30, TMEM131L, MPDZ, HGS, CYBA, AHNAK2, PALD1, SNRPD2, PLA2G4A,
CAVIN3, STX12, ZFHX3, ZC3H7B, H1-1, CLSTN1, RBFA, SLC25A34, PPA2, CNTN5, ERP44, RRM1, GPR158, TENM2, TNS2, SHANK1, UGP2, CDC42EP1, DLG2, LUZP1, ACTC1, RFX7, TUFM, UQCRFS1, ZC3H18,
PDZK1, PSMA3, KLF10, RPS16, ABCA9, ATXN10, NRDC, AOX1, TUBB6, PALS2, ZNF740, DACT1, TGM2, CALCOCO2, ABCA12, AJAP1, TPH1, DDX51, USP10, PRR11, C4A, TRAP1, H2AC4, TPP1, CACNA1G,
DTNB, PRG4, MYO18A, MIB1, EPC1, MAP3K5, APOA1, SDF4, ARID4B, NPR1, CREBBP, JUN, PRRC2A, KIAA0319, SNTA1, EHHADH, GEMIN5, ARG1, CROCC, POP4, KCNG3, TNFRSF18, SQOR, RUNX2, SIPA1L3,
SUCLG1, MED12L, IMMT, GABRR1, XYLT1, IGF2BP2, NAV3, BUB1, NPTX2, SUCLG2, PKM, PTBP1, CEP170, SMTN, HOXB5, PCBP2, DPM1, PSMC1, DIRAS2, HK1, INSM1, MAGI1, CSNK2A2, MAP1A, USP36,
TNR, HADHB, FAF2, ZZEF1, RPS21, YAF2, CSNK2A1, ARID5B, EP400, LIN7A, EXOSC1, BAHCC1, AHNAK, SNRPF, IKBKG, MYC, SACS, ZNF703, MCTP2, FOXC2, RAG1, NUP98, FLOT1, IL16, MUC3A,
UBA1, PLTP, CEP55, MTRF1, GFPT1, NCOR2, TXN, SGO2, PHF6, MFHAS1, DIP2B, MRPL14, FADD, WIPF1, MYO1D, ARFGAP1, CHAF1B, SBNO2, RBFOX2, PFDN2, LIN7C, FRMPD4, DDX24, XKRX, PML,
TRPM1, PREX2, PPP2R3B, MAX, TRRAP, SERPINH1, MAP3K1, CFL1, SMYD4, CDK5RAP2, ZBTB18, UBTF, SYNE1, CTR9, DENND3, LMO7, PRPF8, LNX1, QPCTL, AIFM2, TRIM27, DENND6B, IL1B, MAST4, KALRN,
UTRN, CNOT11, RAB11FIP5, MRGBP, CALD1, FRMD6, GSK3B, ST6GALNAC6, TNPO1, AP4B1, HNRNPC, ETV3, RPS27L, UBC, SAMD9L, FASTKD1, RALGAPA1, RIMS2, CSMD2, SDHB, ACACB, PSMD2, COPS5, TMPRSS11A, LCN12,
FAM117B, DYNC1LI1, RPS2, NFIL3, ATP5F1C, ERBIN, DNAJB12, MAP7D1, DYNLRB1, SHE, SNX19, DUSP15, MCM4, BICRA, FZD10, SLC25A10, MATN4, LIMS1, DHX58, KARS1, PDLIM3, TIAM1, LGALS1, SNTB1, PITX2,
PRKAR1B, RAD50, H2AZ1, TUBA4A, LBX2, CENPV, RBM39, USP48, RBM10, TUBB3, COPS2, SEC11C, DNAH8, AGPAT1, ZNF541, H2BC14, PDS5B, PLEKHH1, RUNX1, GOPC, CBFB, ADAMTS20, ACACA, SMARCA5, TBL2,
SMC6, MAGEB10, NAIP, SNTB2, ELFN1, XPC, KIF20B, CYP2U1, FN1, BPTF, DDX47, FZR1, ALPK3, ATP6V1D, RPRD2, MUC5AC, GTF3C4, OTUD4, TDG, PGD, SH3RF1, FOSL2, SPTLC1, OPHN1, ABRA,
LIN7B, DLG3, SPATA31H1, CFAP91, CNOT4, NOMO2, HSPB1, ATP5PO, BRD10, NPC1L1, FERMT3, SHANK2, ARHGEF12, ATM, ZNF354B, PRKACA, OBSCN, LIMK1, KIF12, TAF2, BRWD1, ZNF106, PLOD2, HIRA, UBR5,
MRTFA, CDV3, SDHA, PADI2, CTBP1, KANK2, PDHA2, ABCB1, NCOR1, POLG, PHF20, LOX, FANCM
